Organism: Homo sapiens
Source: Probes & Drugs

Targets (6):
- ACHE (acetylcholinesterase (Yt blood group)): biochemical pActivity 5.65
- APP (amyloid beta precursor protein): biochemical pActivity 6.05
- BCHE (butyrylcholinesterase): biochemical pActivity 6.1
- NOD1 (nucleotide binding oligomerization domain containing 1): biochemical pActivity 6.25
- SNCA (synuclein alpha): biochemical pActivity 4.82; cellular pActivity 6.01
- TNF (tumor necrosis factor): biochemical pActivity 6.12

Compound: THIOFLAVIN T
